# TBPL1 (TATA-box binding protein like 1)

Organism: Homo sapiens
Source: ChEA3 tissue library, endocrine glands
Content: genes co-expressed with the factor in samples of this tissue

Co-expressed genes (300):
RP11-218E15.1, RP11-134E15.2, ARL4A, KLB, SH3GL3, MOSPD1, EIF1B, SDE2, CTC-340A15.1, AC005682.6, CLDN15, ARL4AP1, RP11-254A17.1, FBXO30, SLC39A5, CCDC71L, GYPE, MED21, GYPA, CNTD1, RPS3AP25, RPL31P11, EIF5, H2BC19P, DYNC1LI1,
PRR5-ARHGAP8, ZSCAN22, VENTX, RP11-768G7.1, RP3-507I15.1, BTF3L4, BRPF1, RPL5P34, FLVCR1, RNF139, SLC8A2, CYP4F3, GPN3, SOAT2, MRPL32, SPINK9, ZNF600, GSKIP, AC007040.11, CASP7, YOD1, NKPD1, CBARP, RAC1P2, ECT2L,
CT47A12, CCNYL2, CCDC97, AC009517.2, EMBP1, NBPF2P, PAQR3, ALDOAP1, FMO4, RBM22, RP11-152F13.13, RPS15AP16, SLC28A2, EIF5A2, UBE2SP1, ANKRD9, RPS26P54, POLR1G, LAMTOR3, ST6GALNAC1, PRSS53, RPL11P5, MAP1LC3B, RP4-592A1.2, RPL31P33,
ZNF557, ALKBH1, MED23, MAP7D2, RRP15, SNRNP40, RP11-278C7.1, NDUFB4P11, CISD2, SGTB, DMBT1L1, SDHB, IPO8P1, YRDC, H1-12P, RMND1, SLC16A1, STK33P1, GPR22, TAF9, IBA57, FGF18, CCDC144CP, ATG4D, EEF1A1P27,
RP11-296O14.1, MFSD2B, MAD2L1BP, PPIAP3, RPF2P1, RP11-259P15.3, ARPC3P2, GAGE2E, TRAPPC6B, RP11-244N20.7, GPC2, RAC1P5, FAHD2CP, AC105399.2, RP11-256G5.1, RPL31P63, NFE2, RP11-241F15.1, TRAF6P1, RPL23AP6, RAD1, RP11-216N21.2, SERPINI1, RFC3, SMIM1,
CPA2, RP3-509I19.1, RP11-618N24.1, SOX15, GAGE12F, GAGE12G, RPL23AP8, DDX11L16, GYPB, ECD, CRHR1, ZNF317, RP11-269C4.1, GAGE2A, DYNLL1P6, RHCE, HMGB1P44, CCDC59, RP11-283C24.2, RP11-53I6.1, RP11-259P6.3, RP11-107C16.2, AC254788.1, EDDM3B, BARHL1,
ATG14, RP11-126O22.10, AEN, OR5AK1P, SLC35G5, PCMTD1P1, HSPE1P1, GOLGA6L11P, RAC1P3, NDUFB9P2, FRG1FP, SINHCAFP2, MT2P1, HIGD1C, RP11-61G24.1, TBL2, RP11-534L6.3, RPL17P1, PTP4A1P4, OR13G1, LHX5, GAGE13, ATP5MGP5, PGBD4P8, RPL38P4,
CTD-2347I17.1, CTD-2014N11.1, AMMECR1, DPPA5, HNRNPA1P41, SMIM45, WIPF2, TMEM240, CR1L, RP11-241F15.7, SUB1P3, RHAG, RNF19A, HIGD1AP16, ICAM4, RAET1K, RP1-34B20.4, ANKRD55, KB-1562D12.3, RP11-23F23.3, RP11-55K22.2, TIMM23, RP11-157L10.1, FAM229A, ACRV1,
MT1HL1, GAGE12J, DHX9P1, NAT2, RP11-323I15.3, ADCK1, CTC-260E6.9, SPRR2D, ORMDL2, RP11-700F16.2, MT1B, CTD-2265D6.2, SAMD7, GRAP2, RP11-64D22.1, ARG1, ACTBP1, ZNF35, GKAP1, LGALS7, PTGES3P3, ESX1, EIF3KP1, GS1-542M4.3, SPRR2A,
CCRL2, RAD17P1, PGAM3P, SLC71A1, NMUR1, RP11-764I5.1, CT45A6, KRTAP3-1, KHDC4, COPS8P2, CLIC4P1, TRIAP1, TMPRSS12, RP11-350E12.5, LDHAL6CP, GTF2B, MT1H, MDGA2, PIM1, RFC4, UQCRBP1, RP11-507K13.6, RP11-42O15.2, SLC25A38P1, CTC-278L1.1,
CD46P1, CUZD1, RP11-428F18.2, TRIM10, GATA1, RP11-76H14.2, COX4I1P1, GOLT1B, RP11-259F16.3, KCTD9P1, HRH1, RP11-819M15.2, MARCHF11, RP11-270C12.3, TSPO2, SEMG2, SPRR2F, MEIKIN, C4orf46, ANKRD49, CA8, EPB42, MTCYBP22, RP11-363H12.1, RP11-47F1.1,
AC136612.1, PDCL2, MEX3B, FTLP15, CIBAR1P1, RAB3IL1, BTNL2, PRTN3, TRBV5-1, RPL24P7, CTD-2313D3.1, SERPINB5, EFHB, SNRPCP20, RBMS1P1, FGFR1OP2, CELA3B, TTC27, RPS15AP10, DCK, RPRD1B, SVBP, FAM220CP, LINC03040, DUSP10
